Organism: Homo sapiens
Source: Rat Genome Database disease ontology annotations
Evidence codes: IEP expression pattern

Genes annotated directly (2):
- HGF (hepatocyte growth factor): IEP PMID:24387171
- VEGFA (vascular endothelial growth factor A): IEP PMID:24387171

Disease: adult-onset Still's disease
A rheumatoid arthritis that is characterized by high fevers, rash, sore throat and joint pain.
Identifier: DOID:14256
Synonyms: adult-onset Still disease; adult-onset Stills disease
Parent terms: is a rheumatoid arthritis
